Pathway: glycogen storage disease type IV pathway
Species: Homo sapiens
Database: Rat Genome Database Pathway Ontology annotations
Description: A type of glycogen storage disease pathway involving glycogen branching enzyme 1.
Identifier: PW:0001995
Synonyms: amylopectinosis pathway; brancher deficiency glycogenosis pathway; Branching-transferase deficiency glycogenosis pathway; deficiency of 1,4-alpha-glucan branching enzyme pathway; glycogen storage disease pathway, type IV.
Parent terms: is a glycogen storage disease pathway
Evidence codes: EXP inferred from experiment

Genes annotated directly: EXP from SMPDB (16):
- AGL (amylo-alpha-1,6-glucosidase and 4-alpha-glucanotransferase)
- AMY1A (amylase alpha 1A)
- GBE1 (1,4-alpha-glucan branching enzyme 1)
- GCK (glucokinase)
- GPI (glucose-6-phosphate isomerase)
- GUSB (glucuronidase beta)
- GYS2 (glycogen synthase 2)
- HK2 (hexokinase 2)
- MGAM (maltase-glucoamylase)
- PGM1 (phosphoglucomutase 1)
- PGM2L1 (phosphoglucomutase 2 like 1)
- PYGL (glycogen phosphorylase L)
- SI (sucrase-isomaltase)
- UGDH (UDP-glucose 6-dehydrogenase)
- UGP2 (UDP-glucose pyrophosphorylase 2)
- UGT2B11 (UDP glucuronosyltransferase family 2 member B11)
